ARPC1B
Homo sapiens, miEAA, miRTarBase mature

microRNAs (32):
- hsa-miR-1237-5p
- hsa-miR-124-3p
- hsa-miR-1252-3p
- hsa-miR-1275
- hsa-miR-1305
- hsa-miR-153-5p
- hsa-miR-218-5p
- hsa-miR-2681-5p
- hsa-miR-335-3p
- hsa-miR-33a-5p
- hsa-miR-33b-5p
- hsa-miR-3646
- hsa-miR-3658
- hsa-miR-3941
- hsa-miR-4260
- hsa-miR-4422
- hsa-miR-4488
- hsa-miR-450a-2-3p
- hsa-miR-466
- hsa-miR-4665-5p
- hsa-miR-4672
- hsa-miR-4697-5p
- hsa-miR-5003-3p
- hsa-miR-556-3p
- hsa-miR-5572
- hsa-miR-6751-5p
- hsa-miR-6768-5p
- hsa-miR-6803-5p
- hsa-miR-6846-5p
- hsa-miR-6848-5p
- hsa-miR-7109-5p
- hsa-miR-95-5p
